Organism: Homo sapiens
Source: ChEA3 tissue library, pancreas
Content: genes co-expressed with the factor in samples of this tissue

Co-expressed genes (300):
NR6A1, LIN28B, FBN3, PRTG, TRIM71, AMOT, F2, ZFP42, MTTP, IGF2BP1, TTC6, CLDN19, PLA2G12B, ADAMTS19, TET1, SPMIP5, HIC2, TYRO3, VWCE, KDM5B, FREM2, SOX11, ACVR2B, SP8, COL26A1,
SOX4, IPO5P1, DNMT3A, DPY19L3, CPN1, FLRT3, OTX2, COL4A6, AKR1D1, APOA1, ZNF286A, CBX2, LIN28A, GLDC, TLN2, APOE, PTPN5, N4BP2, TGIF2, NREP, TRIM24, HEPH, TEAD2, UNC93A, LAMA1,
NINL, CDH2, TSPAN6, PLEKHA8, AMHR2, CGA, QPRT, C5, UGT3A1, LYPD6B, FAT3, MACROH2A2, PCDHB5, ARID3B, CCDC141, MSANTD3-TMEFF1, H3C6, FOXA1, GPC3, FRAS1, GHR, B3GALT1, MEX3A, NLGN4X, LRP2,
CYP4X1, AGPAT4, MAGED4B, FZD7, KCNH5, GPC2, SELENOP, SMLR1, APOA2, ADAMTS7, SERINC5, CNTNAP4, TMSB15A, ZNF738, AC104131.1, CDH6, COL4A5, SLC7A3, ISX, NPY1R, PABPC4L, SLC2A3, LAPTM4B, CAVIN4, CSRP2,
NCAPD2P1, RCN2, LRIG3, PGA5, MFAP2, ARID3A, SERPINH1, GUCY1A2, FZD5, IGDCC4, HYCC1, GYG2, TUBB2B, FGD6, ANGPT2, DCHS1, ZNF74, HNF4A, AK4, SNCAIP, PRSS35, ZNF608, UNC13C, PDE7A, PCDHB2,
KEL, ALDH6A1, DBN1, DLL1, RAB11FIP4, GPRC5C, ROR2, IDH1, GATA6, PITX2, SYTL5, FBLN1, APOC1, CCDC8, DUSP9, ZNF730, P3H1, LDHB, NEUROG3, GAL3ST3, SPHK2, ACSS3, SMO, TMEM98, DIPK2A,
SHF, FLRT2, ZBTB46, KDM6A, FARP1, GPR161, SOAT2, RPS3AP42, E2F5, ZNF154, PARD6G, TF, ZNF714, NIPSNAP1, ZNF124, GATA4, CTD-2265D6.2, BCL7A, SCUBE3, PLCG1, CPXM1, GREB1, SBK1, YPEL4, PLSCR5,
H3C12, TBX20, PGAM1P9, ARL5B, LRP6, FGFR2, TIA1, EPHA6, PTPN13, ZNF48, EMID1, SPHKAP, GUCA1A, CECR2, ASAP3, PCDHGB4, OR4E1, GALM, EGFLAM, KALRN, SLC22A7, ZNF532, ADGRL3, FIGNL2, GTF2IP4,
FREM1, FGB, ABCD4, RCOR2, WFIKKN1, CEBPA, VIL1, EXOC7, NNAT, VTN, CCNJ, PDE9A, KRTAP9-9, PTN, MARCKSL1, TMEFF1, SALL1, HUNK, VRTN, GLYATL1, PGA4, RP11-235G24.2, CRISPLD1, LRRTM1, MYCN,
TRABD2B, ZNF764, OR4K8P, ZNF3, IGLON5, MTF2, LLGL1, ZNF560, SVOPL, CCDC160, MEGF10, MYH10, APOB, SEMA6A, RNASEH1P1, ADAMTS16, FAM184A, TRIL, TMEM200C, CGN, PLCD1, DPP10, NPY5R, WEE1, DSC2,
ASGR2, BIN1, C8orf34, L1TD1, GRIP1, HTR1E, ADAM3B, AFF2, MEP1A, SMTNL2, TBX22, MYL3, MDK, SEMA6C, DCAF12L2, SLIT3, CLDN6, HAO2, RGPD2, IGDCC3, ANK3, ZNF606, SLC30A10, SMIM10L2A, CTD-2342I9.1,
FGFR4, ZNF850, BDH2, ADGRA3, PURG, LIPG, PANK1, SSC4D, TMEM35A, XKRX, RP11-366M4.19, PXDN, TTN, TMTC4, H1-5, RELN, PDGFRA, CDX2, LRRN1, LAMB1, TUBB3, ARHGAP42P2, TRPC4, DDAH2, H3C8

Transcription factor: SALL4 (spalt like transcription factor 4)
